Disease: brain-lung-thyroid syndrome
Species: Homo sapiens
Database: GenCC gene-disease validity submissions
Identifier: MONDO:0012593

Genes (1):
- NKX2-1 (NK2 homeobox 1): strong (autosomal dominant, Genomics England PanelApp); strong (autosomal dominant, Labcorp Genetics (formerly Invitae)) PMID:11854319 PMID:23430038; supportive (autosomal dominant, Orphanet) PMID:24129101 PMID:24555207; definitive (autosomal dominant, G2P) PMID:15289765
